purine ribonucleoside monophosphate biosynthetic process
Saccharomyces cerevisiae S288C, Gene Ontology annotations

The chemical reactions and pathways resulting in the formation of purine ribonucleoside monophosphate, a compound consisting of a purine base linked to a ribose sugar esterified with phosphate on the sugar.

Identifier: GO:0009168
Synonyms: purine ribonucleoside monophosphate anabolism; purine ribonucleoside monophosphate biosynthesis; purine ribonucleoside monophosphate formation; purine ribonucleoside monophosphate synthesis
Parent terms: is a purine nucleoside monophosphate biosynthetic process; is a ribonucleoside monophosphate biosynthetic process; is a purine ribonucleoside monophosphate metabolic process
Child terms with annotated genes: AMP biosynthetic process (5); GMP biosynthetic process (13); IMP biosynthetic process (12); XMP biosynthetic process (2)
Aspect: biological process
Evidence codes: IEA electronic annotation

Genes annotated directly: involved in, IEA (5):
- XPT1 (xanthine phosphoribosyltransferase)
- AMD1 (AMP deaminase)
- ADE13 (adenylosuccinase ADE13)
- HPT1 (hypoxanthine phosphoribosyltransferase)
- AAH1 (adenine deaminase)

Further genes annotated to more specific terms (23):
- IMD4 (IMP dehydrogenase IMD4)
- IMD3 (IMP dehydrogenase IMD3)
- ADE8 (phosphoribosylglycinamide formyltransferase)
- RNR4 (ribonucleotide-diphosphate reductase subunit RNR4)
- APT2 (adenine phosphoribosyltransferase APT2)
- IMD2 (IMP dehydrogenase IMD2)
- ADE4 (amidophosphoribosyltransferase)
- GUA1 (GMP synthase (glutamine-hydrolyzing))
- RNR1 (ribonucleotide-diphosphate reductase subunit RNR1)
- ADE2 (phosphoribosylaminoimidazole carboxylase ADE2)
- ADE57 (bifunctional aminoimidazole ribotide synthase/glycinamide ribotide synthase)
- ADE1 (phosphoribosylaminoimidazolesuccinocarboxamide synthase)
- ADE6 (phosphoribosylformylglycinamidine synthase)
- RNR2 (ribonucleotide-diphosphate reductase subunit RNR2)
- YNK1 (nucleoside diphosphate kinase)
- RNR3 (ribonucleotide-diphosphate reductase subunit RNR3)
- ADO1 (adenosine kinase)
- GUK1 (guanylate kinase)
- ADE12 (adenylosuccinate synthase)
- ADE16 (bifunctional phosphoribosylaminoimidazolecarboxamide formyltransferase/IMP cyclohydrolase ADE16)
- APT1 (adenine phosphoribosyltransferase APT1)
- ADE17 (bifunctional phosphoribosylaminoimidazolecarboxamide formyltransferase/IMP cyclohydrolase ADE17)
- SNZ2 (pyridoxine biosynthesis protein SNZ2)
